microRNA set: non-canonical Wnt signaling pathway involved in midbrain dopaminergic neuron differentiation (GO:1905438)
Species: Homo sapiens
Database: miEAA, GO Annotations indirect mature

microRNAs (24):
- hsa-miR-5193
- hsa-miR-324-3p
- hsa-miR-4764-3p
- hsa-miR-27a-3p
- hsa-miR-6870-5p
- hsa-miR-6780b-5p
- hsa-miR-1275
- hsa-miR-5010-5p
- hsa-miR-4525
- hsa-miR-513a-5p
- hsa-miR-4665-5p
- hsa-miR-6803-5p
- hsa-miR-5698
- hsa-miR-5189-3p
- hsa-miR-27b-3p
- hsa-miR-4436b-5p
- hsa-miR-7111-5p
- hsa-miR-6751-5p
- hsa-miR-4725-3p
- hsa-miR-4271
- hsa-miR-625-5p
- hsa-miR-3614-5p
- hsa-miR-7109-5p
- hsa-miR-4723-5p
